Organism: Mus musculus
Source: miEAA, NPInter mature

microRNAs (6):
- mmu-miR-1896
- mmu-miR-181b-5p
- mmu-miR-181c-5p
- mmu-miR-181d-5p
- mmu-miR-181a-5p
- mmu-miR-679-5p

microRNA set: Zfp120
